Niemann-Pick disease
Homo sapiens, GenCC gene-disease validity submissions

Identifier: MONDO:0001982

Genes (1):
- SMPD1 (sphingomyelin phosphodiesterase 1): definitive (autosomal recessive, Myriad Women's Health)
